cyclic threonylcarbamoyladenosine biosynthetic process
Candida tropicalis MYA-3404, Gene Ontology annotations

The chemical reactions and pathways resulting in the formation of cyclic threonylcarbamoyladenosine, a modified nucleoside found in some tRNA molecules.

Identifier: GO:0061504
Parent terms: is a tRNA modification
Aspect: biological process
Evidence codes: IEA electronic annotation

Genes annotated directly (1):
- CTRG_01094 (tRNA threonylcarbamoyladenosine dehydratase): acts upstream of or within, IEA
